Organism: Homo sapiens
Source: Harmonizome dataset GeneRIF Biological Term Annotations
Set type: biological term
Association: gene-biological term associations from literature-supported statements describing functions of genes
Measurement: association by literature curation

Genes (45):
ASNS, ATF3, ATF4, ATF5, CCNB1, CTSL, CX3CL1, CX3CR1, CXCR3, DDIT3, ELAVL1, EPX, FAS, GSK3B, HMOX1, HNRNPD, IKBKB, IL18, IL6, KCNJ11, MAFB, MAPK14, MAPKAPK2, MMP9, NOS2,
NPPB, NPR1, PCK2, POT1, PRG2, PTGDR2, PTX3, RHOH, RNASE2, RNASE3, RPA1, SCNN1B, SLC31A1, TGFB1, TIMP1, TLR4, TNF, TRIB3, TUBB3, WNT5A

Gene list: limitation
